Gene set: Subapical complex
Species: Homo sapiens
Database: Enrichr library Jensen COMPARTMENTS
Set type: proteins located in a subcellular compartment
Resource: http://compartments.jensenlab.org/

Genes (228):
CFTR, PACS1, LCT, ABI3, ARHGAP29, PRPF40A, XPO5, CLDN16, SOX7, DAAM1, SLC13A2, KCNK1, ADD3, HYI, SLC15A1, MAL, IL2RB, RAB25, DSP, AGFG1, ADGRG2, CAV1, SLC11A2, TPD52, MYO1A,
BICC1, PHF13, IQGAP1, PLLP, PERP, SLC4A9, SERPINA4, AQP2, AQP1, PARD3, STX3, ARF6, ZNF521, ADCY10, STK26, AQP8, MFRP, GJB2, AQP3, NAA15, PKP4, GDI2, PDZK1, PRKAB1, PLS1,
SLC9A2, CD59, ACE, RAB27A, RAB23, MC4R, PTH, UNC13D, DPP4, KRT20, SLC26A6, CDC42, AQP4, ARHGAP44, TAX1BP3, B4DKV0, AJUBA, SYBU, CNTN1, ARHGAP31, GJB1, 18S, CLCN5, ESPN, MYO5C,
ZCCHC7, LIX1, KRT8, IGSF11, CRB3, SLC26A4, CDH1, SCNN1B, F11R, MYO1B, MPP3, ATP6V1E1, RAB11FIP2, PIKFYVE, CLASP1, RAB8A, SLC12A1, PLBD2, VIL1, PLCB3, MARVELD2, CEP70, PLEKHA8, PIGA, NUBP1,
AQP6, SCARB1, ASPA, SEPTIN7, STRADA, NPHP4, POU3F4, ATP7A, CAB39, FGF13, PKD2, ACBD3, GOSR1, MC1R, COMMD1, SLCO3A1, CLMP, SLC9A8, RHOU, EZR, CRB2, ABCC1, STX16, MYO1D, FANCL,
AVPR2, XK, NHERF4, TAF1, SLC26A7, PARD6B, YES1, UPK1A, MYO6, DBN1, AVIL, TG, RAB11FIP5, AKAP10, ATP6V1B1, FGF4, RAB5A, PATJ, CRB1, KRT7, DCTN4, TGOLN2, SLC13A5, STRN, RAB11A,
PIGR, SLC26A9, ANPEP, PYDC1, SYT8, HOXD13, VAMP2, ARHGAP1, RAB3D, AQP5, AQP11, CRYGB, RAB3IP, VANGL1, SLC12A3, RAB17, AVP, SCRIB, NHERF1, CD164, EEA1, ARHGDIB, MYO9B, SLC4A7, SYTL2,
LRP2, PMM1, SLC9A3, LSR, SLC26A1, TFRC, MIR155HG, SLC15A2, ASIP, CLCN4, SLC4A4, TF, PDZK1IP1, CLRN1, MYO1F, FAT4, GOLM1, NKD2, RAP1A, ATP7B, MYO5B, AQP7, MPDZ, RASIP1, HMBS,
ATP4A, TRD-GTC9, RPL21, CCL16, FICD, CLCN3, RHCG, SOAT2, PALS1, STX4, LIN7A, CASK, RAB27B, ARL14, PRKG2, FMN2, CTNNBL1, MSN, SLC12A2, AZIN2, ATP6V1B2, OCLN, MAGEA3, NMUR2, LIN7C,
TJP1, SCT, TAC1
